Transcription factor: PBXIP1 (PBX homeobox interacting protein 1)
Species: Homo sapiens
Database: TFLink, small- and large-scale evidence

Targets (213):
AAAS, ABR, ACE, ACOXL, ACP1, ACSF2, ACSL6, ACTB, ACY3, AGAP3, AHRR, ANO1, AP3D1, ARHGEF11, ARHGEF2, ASS1, ATG4B, B2M, B4GALNT1, BCKDK, BLTP2, C2orf72, C3orf86P, CALR, CCDC107,
CCDC85C, CCDC97, CD19, CD68, CDCA5, CDCA7L, CDH5, CEP104, CFAP119, CHAD, CLDN14, CMTM5, CRELD2, CRYBG2, CSGALNACT2, CSMD3, CSTPP1, CTBP1, CYFIP1, CYP26C1, CYP2S1, DAB1, DEGS2, DIPK1B, DLGAP4,
DMKN, DNMT1, DPP9, DPYSL5, DTX1, DTX3, ECHDC3, EDC4, ENTPD8, EPHB6, ERICH6B, EVC2, FADS2, FAM114A1, FBF1, FBLN2, FBRSL1, FDFT1, FEZF1, FGF21, FTH1, FUT1, GAL3ST2, GAREM2, GAS6,
GDF6, GFY, GLB1L3, GMIP, GOLGA6L7, GPIHBP1, GPR78, GRAMD1B, GRB14, GREB1L, GSG1L, GSTA4, H3C1, HMGA2, HNRNPA2B1, HOXB7, HSF1, HSPA8, IGF2R, IGHA2, IGLV1-40, IL18BP, ILF3, INHA, JRK,
KCNA1, KCNIP3, KCTD1, KIF21B, KLC3, KNSTRN, KPNA6, KRT18, KRT5, LBX1, LGR6, LIPG, MAU2, MED12L, MMP17, MX2, NCAPG2, NCR2, NDRG4, NDST2, NDUFB10, NDUFB3, NFATC1, NOTCH4, NPIPB2,
NRXN1, NRXN3, NUDT10, PABPC1, PAH, PAMR1, PARP2, PDCD5, PDE4C, PDE6G, PIANP, PLEKHA6, PMEL, PODXL, PRAMEF18, PREX1, PRKAR1B, PRR18, PRSS51, PSMC5, PTH2, PTK2B, QRFP, RAB37, RANBP3,
RCAN3, RDH13, RELN, RPS29, SAMD11, SAP25, SGSM3, SH3BP2, SH3YL1, SHROOM1, SIDT2, SLC13A5, SLC17A7, SLC25A23, SLC25A3, SLC26A5, SLC39A12, SLC44A4, SLC51A, SLK, SLMAP, SMAD3, SMIM17, SMUG1, SPAG7,
SPATA3, TBL2, TCF3, THBS1, THRSP, TMEM178B, TMEM219, TMEM265, TNFRSF13C, TNS2, TNS3, TPRG1, TRAPPC12, TRBV3-1, TSHZ2, TTC3, TTC34, TUBB8, UBR5, UHRF2, UNC5D, VGLL2, VIPR2, VPS36, VWA2,
WDHD1, WDR83, WDR83OS, WIZ, XRCC1, ZDHHC11, ZFP41, ZFP64, ZFPL1, ZMIZ1, ZMIZ2, ZNF496, ZP3
